Organism: Mus musculus
Source: Alliance of Genome Resources disease annotations
Evidence codes: IEA electronic annotation

Associated genes (1):
- Rest (RE1-silencing transcription factor): implicated via orthology, IEA based on REST (Hsa)

Disease: gingival fibromatosis 5
A gingival fibromatosis that is characterized by slowly progressive fibrous enlargement of the keratinized gingival tissues and that has material basis in heterozygous mutation in the REST gene on chromosome 4q12.
Identifier: DOID:0080280
Synonyms: GGF5; GINGF5; hereditary gingival fibromatosis 5; HGF5
Parent terms: is a autosomal dominant disease; is a gingival fibromatosis
